# PMC4503872 F3

Organism: Homo sapiens
Source: Enrichr library PFOCR Pathways 2023
Set type: genes read from a pathway figure of a published paper
Resource: https://pfocr.wikipathways.org/

Genes (9):
DHFR DNMT1 MAT2B MTHFD1 MTHFR MTR SHMT1 SHMT2 TYMS

Study: PMC4503872
